Organism: Caenorhabditis elegans
Source: Gene Ontology annotations
Aspect: biological process
Evidence codes: IBA biological aspect of ancestor; IDA direct assay

Genes annotated directly (5):
- aqp-1 (Aquaporin): involved in, IDA PMID:17229810; IBA
- aqp-2 (Aquaporin-9): involved in, IBA
- aqp-3 (Aquaporin-3): involved in, IDA PMID:17229810; IBA
- aqp-7 (Aquaporin-9): involved in, IBA
- aqp-8 (Aquaporin-9): involved in, IBA

GO term: glycerol transmembrane transport
The directed movement of glycerol across a membrane. Glycerol is 1,2,3-propanetriol, a sweet, hygroscopic, viscous liquid, widely distributed in nature as a constituent of many lipids.
Identifier: GO:0015793
Parent terms: is a polyol transmembrane transport; is a carbohydrate transmembrane transport
